Organism: Homo sapiens
Source: DISEASES (Jensen lab), knowledge channel; confidence from 1 to 5

Genes annotated directly: confidence 5, MedlinePlus (5):
- CDC6 (cell division cycle 6)
- CDT1 (chromatin licensing and DNA replication factor 1)
- ORC1 (origin recognition complex subunit 1)
- ORC4 (origin recognition complex subunit 4)
- ORC6 (origin recognition complex subunit 6)

Term: Meier-Gorlin syndrome
A syndrome that is characterized by bilateral underdevelopment of the external ear, short stature, absent or underdeveloped patellae and severe prenatal and postnatal growth retardation.
Identifier: DOID:0060306
Synonyms: ear, patella, short stature syndrome; EPS; microtia, absent patellae, micrognathia syndrome
Parent terms: is a syndrome; is a Congenital Microtia; is a Micrognathism; is a Growth Disorders
